# lipid phosphorylation

Organism: Homo sapiens
Source: Gene Ontology annotations
Aspect: biological process
Evidence codes: IDA direct assay; IEA electronic annotation; ISS sequence or structural similarity

The process of introducing one or more phosphate groups into a lipid, any member of a group of substances soluble in lipid solvents but only sparingly soluble in aqueous solvents.

Genes annotated directly (9):
- DGKA (diacylglycerol kinase alpha): involved in, IDA PMID:15544348; IDA PMID:18004883; IDA PMID:2175712; IDA (has input 1,2-diacyl-sn-glycerol; has output 1,2-diacyl-sn-glycerol 3-phosphate; has input 1-O-palmityl-2-acetyl-sn-glycerol) PMID:22627129; 1 more
- DGKB (diacylglycerol kinase beta): involved in, IDA PMID:11719522; IDA (has input 1-O-palmityl-2-acetyl-sn-glycerol) PMID:22627129; IEA
- DGKD (diacylglycerol kinase delta): involved in, IDA PMID:17880279; IDA PMID:23949095
- DGKE (diacylglycerol kinase epsilon): involved in, IDA PMID:15544348; IDA PMID:18004883; IDA PMID:19744926; IDA PMID:22108654
- DGKG (diacylglycerol kinase gamma): involved in, IDA (has input 1-O-palmityl-2-acetyl-sn-glycerol) PMID:22627129; IDA PMID:8034597; IEA
- DGKH (diacylglycerol kinase eta): involved in, ISS
- DGKI (diacylglycerol kinase iota): involved in, IDA PMID:9830018; IEA
- DGKQ (diacylglycerol kinase theta): involved in, IDA (has input 1,2-diacyl-sn-glycerol) PMID:11309392; IDA (has input 1,2-diacyl-sn-glycerol; has output 1,2-diacyl-sn-glycerol 3-phosphate; has input 1-O-palmityl-2-acetyl-sn-glycerol) PMID:22627129; IDA PMID:23949095; IDA PMID:9099683
- DGKZ (diacylglycerol kinase zeta): involved in, IDA PMID:15544348; IDA PMID:18004883; IDA PMID:19744926; IDA (has input 1,2-diacyl-sn-glycerol; has output 1,2-diacyl-sn-glycerol 3-phosphate; has input 1-O-palmityl-2-acetyl-sn-glycerol) PMID:22627129; 1 more

Identifier: GO:0046834
Parent terms: is a phosphorylation; is a lipid modification
